negative regulation of T cell activation via T cell receptor contact with antigen bound to MHC molecule on antigen presenting cell (GO:2001189)
Homo sapiens, miEAA, GO Annotations indirect mature

microRNAs (51):
- hsa-miR-1825
- hsa-miR-1827
- hsa-miR-3122
- hsa-miR-3941
- hsa-miR-6799-5p
- hsa-miR-6808-5p
- hsa-miR-940
- hsa-miR-7106-5p
- hsa-miR-1251-3p
- hsa-miR-3662
- hsa-miR-329-3p
- hsa-miR-4789-3p
- hsa-miR-6785-5p
- hsa-miR-603
- hsa-miR-450a-1-3p
- hsa-miR-5011-5p
- hsa-miR-190a-3p
- hsa-miR-143-3p
- hsa-miR-302c-3p
- hsa-miR-520f-3p
- hsa-miR-6089
- hsa-miR-744-5p
- hsa-miR-4775
- hsa-miR-149-3p
- hsa-miR-8485
- hsa-miR-4770
- hsa-miR-6893-5p
- hsa-miR-6088
- hsa-miR-4728-5p
- hsa-miR-3689a-3p
- hsa-miR-128-3p
- hsa-miR-30c-1-3p
- hsa-miR-887-5p
- hsa-miR-1273h-5p
- hsa-miR-335-3p
- hsa-miR-4789-5p
- hsa-miR-3689c
- hsa-miR-6513-5p
- hsa-miR-377-3p
- hsa-miR-6788-5p
- hsa-miR-3913-5p
- hsa-miR-6779-5p
- hsa-miR-362-3p
- hsa-miR-30c-2-3p
- hsa-miR-424-3p
- hsa-miR-6780a-5p
- hsa-miR-30b-3p
- hsa-miR-4708-5p
- hsa-miR-6883-5p
- hsa-miR-3689b-3p
- hsa-miR-1252-3p
